# blood vessel diameter maintenance

Organism: Homo sapiens
Source: Gene Ontology annotations
Aspect: biological process
Evidence codes: IC inferred by curator; IDA direct assay; IEA electronic annotation; IMP mutant phenotype; ISS sequence or structural similarity; NAS non-traceable author statement

Any process that modulates the diameter of blood vessels.

Genes annotated directly (14):
- ACE (angiotensin I converting enzyme): involved in, IC PMID:4322742
- ACE2 (angiotensin converting enzyme 2): involved in, IC PMID:15380922
- ADCY6 (adenylate cyclase 6): involved in, IMP PMID:17916776
- AGTR1 (angiotensin II receptor type 1): involved in, IC PMID:1378723
- GCLC (glutamate-cysteine ligase catalytic subunit): involved in, IMP PMID:12598062
- GCLM (glutamate-cysteine ligase modifier subunit): involved in, IMP PMID:12975258
- ITGB1BP1 (integrin subunit beta 1 binding protein 1): involved in, IDA PMID:20616313
- MIR92A1 (microRNA 92a-1): acts upstream of, ISS (occurs in carotid artery segment)
- NOS3 (nitric oxide synthase 3): involved in, ISS; IEA
- NPPB (natriuretic peptide B): involved in, NAS PMID:7601467
- NPR1 (natriuretic peptide receptor 1): involved in, NAS PMID:7601467
- ROCK1 (Rho associated coiled-coil containing protein kinase 1): involved in, ISS (occurs in aortic endothelial cell; occurs in blood vessel); IEA
- ROCK2 (Rho associated coiled-coil containing protein kinase 2): involved in, ISS (part of cellular response to acetylcholine; part of cellular response to nitric oxide)
- SCPEP1 (serine carboxypeptidase 1): acts upstream of or within, ISS

Genes annotated directly: involved in, IEA (7):
- UTS2B (urotensin 2B)
- AGTR2 (angiotensin II receptor type 2)
- P2RY1 (purinergic receptor P2Y1)
- UTS2 (urotensin 2)
- UTS2R (urotensin 2 receptor)
- ADRB2 (adrenoceptor beta 2)
- P2RY2 (purinergic receptor P2Y2)

Further genes annotated to more specific terms (108):
ABL1, ADM, ADORA1, ADORA2A, ADORA2B, ADRA1A, ADRA1B, ADRA1D, ADRA2A, ADRA2B, ADRA2C, ADRB1, ADRB3, AGT, ATP2B1, AVP, AVPR1A, AVPR1B, AVPR2, BDKRB2, BMPR2, CALCA, CALHM5, CASR, CAV1,
CD38, CPS1, CRP, DOCK4, DOCK5, DRD1, ECE1, EDN1, EDN2, EDN3, EDNRA, EDNRB, F2R, F2RL1, FAAH, FBN1, FGA, FGB, FGG, GAB1, GJA5, GPER1, HRH1, HRH2, HTR1A,
HTR1B, HTR1D, HTR2A, HTR2B, HTR7, INS, ITGA1, ITGA4, ITGA9, ITGB1, KAT2B, KCNMA1, KCNMB2, KCNMB4, KEL, KLF2, KNG1, LEP, MAP2K1, MIR138-1, MIR153-1, MIR21, MMP2, MRGPRD, MTNR1B,
MYL9, MYLK, NOS1, OXGR1, OXTR, PECAM1, PER2, PIK3C2A, PPARD, PRKG1, PTGIR, PTPN11, RAP1GDS1, RGS2, S100A1, SCARB1, SERPINF2, SLC6A4, SLC8A1, SMTNL1, SOD1, SOD2, SRC, STUB1, SVEP1,
TACR1, TBXA2R, TBXAS1, TNF, TRPA1, TRPM4, UCN, ZDHHC21

Identifier: GO:0097746
Synonyms: blood vessel diameter homeostasis; regulation of blood vessel diameter
Parent terms: is a vascular process in circulatory system; is a regulation of tube diameter; part of blood circulation
Child terms with annotated genes: maintenance of blood vessel diameter homeostasis by renin-angiotensin (5); regulation of vasoconstriction (61); vasoconstriction (20); vasodilation (44)
